Gene list: AUF1 (hnRNP D0) destabilizes mRNA
Species: Homo sapiens
Database: Harmonizome dataset Reactome Pathways
Set type: pathway
Association: protein-pathway associations from curated pathways
Measurement: association by literature curation

Genes (54):
- EIF4G1 (eukaryotic translation initiation factor 4 gamma 1)
- HNRNPD (heterogeneous nuclear ribonucleoprotein D)
- HSPA1A (heat shock protein family A (Hsp70) member 1A)
- HSPA8 (heat shock protein family A (Hsp70) member 8)
- HSPB1 (heat shock protein family B (small) member 1)
- PABPC1 (poly(A) binding protein cytoplasmic 1)
- PSMA1 (proteasome 20S subunit alpha 1)
- PSMA2 (proteasome 20S subunit alpha 2)
- PSMA3 (proteasome 20S subunit alpha 3)
- PSMA4 (proteasome 20S subunit alpha 4)
- PSMA5 (proteasome 20S subunit alpha 5)
- PSMA6 (proteasome 20S subunit alpha 6)
- PSMA7 (proteasome 20S subunit alpha 7)
- PSMA8 (proteasome 20S subunit alpha 8)
- PSMB1 (proteasome 20S subunit beta 1)
- PSMB10 (proteasome 20S subunit beta 10)
- PSMB11 (proteasome subunit beta 11)
- PSMB2 (proteasome 20S subunit beta 2)
- PSMB3 (proteasome 20S subunit beta 3)
- PSMB4 (proteasome 20S subunit beta 4)
- PSMB5 (proteasome 20S subunit beta 5)
- PSMB6 (proteasome 20S subunit beta 6)
- PSMB7 (proteasome 20S subunit beta 7)
- PSMB8 (proteasome 20S subunit beta 8)
- PSMB9 (proteasome 20S subunit beta 9)
- PSMC1 (proteasome 26S subunit, ATPase 1)
- PSMC2 (proteasome 26S subunit, ATPase 2)
- PSMC3 (proteasome 26S subunit, ATPase 3)
- PSMC4 (proteasome 26S subunit, ATPase 4)
- PSMC5 (proteasome 26S subunit, ATPase 5)
- PSMC6 (proteasome 26S subunit, ATPase 6)
- PSMD1 (proteasome 26S subunit, non-ATPase 1)
- PSMD10 (proteasome 26S subunit, non-ATPase 10)
- PSMD11 (proteasome 26S subunit, non-ATPase 11)
- PSMD12 (proteasome 26S subunit, non-ATPase 12)
- PSMD13 (proteasome 26S subunit, non-ATPase 13)
- PSMD14 (proteasome 26S subunit, non-ATPase 14)
- PSMD2 (proteasome 26S subunit ubiquitin receptor, non-ATPase 2)
- PSMD3 (proteasome 26S subunit, non-ATPase 3)
- PSMD4 (proteasome 26S subunit ubiquitin receptor, non-ATPase 4)
- PSMD5 (proteasome 26S subunit, non-ATPase 5)
- PSMD6 (proteasome 26S subunit, non-ATPase 6)
- PSMD7 (proteasome 26S subunit, non-ATPase 7)
- PSMD8 (proteasome 26S subunit, non-ATPase 8)
- PSMD9 (proteasome 26S subunit, non-ATPase 9)
- PSME1 (proteasome activator subunit 1)
- PSME2 (proteasome activator subunit 2)
- PSME3 (proteasome activator subunit 3)
- PSME4 (proteasome activator subunit 4)
- PSMF1 (proteasome inhibitor subunit 1)
- RPS27A (ribosomal protein S27a)
- UBA52 (ubiquitin A-52 residue ribosomal protein fusion product 1)
- UBB (ubiquitin B)
- UBC (ubiquitin C)
